Organism: Homo sapiens
Source: ChEA3 tissue library, fibroblast
Content: genes co-expressed with the factor in samples of this tissue

Co-expressed genes (300):
NFIB, MAST4, SH3RF2, PDE10A, TBX20, PLK2, PDLIM5, FRYL, COL4A4, ATXN7, KYNU, FNDC3A, HHIP, SRGN, IL1A, HLA-DQA1, SMAD2, SSH2, NEDD4, PIK3R3, MYH13, MDM2, RP11-415I12.2, CEP170, ZFPM2,
MBD5, MYCT1, PLEKHA2, ADAMTSL3, PDLIM3, CYP3A5, CFH, ARHGAP25, DMD, SPECC1, ANKRD50, HGF, SERPIND1, WDR36, ALDH1A2, NOCT, EYS, ST3GAL1, KIAA1328, MTRNR2L6, NRIP1, DNM1P51, TMEM212, RREB1, MTRNR2L10,
TMEM182, FAM241A, SACS, DRP2, SPDYE16, RPAP2, MYORG, SLITRK6, ARHGDIB, OTUD7B, OPHN1, INTU, TANC1, TET2, PGM5P2, ASB3, MTRNR2L4, NCMAP, ZNF774, RC3H1, MYRF, METTL15, GVINP1, TTLL7, BTBD9,
RICTOR, REL, C4orf36, PLOD2, ZNF527, FSIP2, ATP10B, FAM228B, ORC4, INTS6, BLOC1S6, ACSL6, TIGD1, GXYLT2, SFT2D2, B4GALNT2, DELEC1, SOCS4, RP11-646I6.3, RPS6KA5, FAM227A, RP11-445J14.1, PIK3CG, SLC30A7, EPB41L4A,
ZBED6, ZBTB8OSP1, CCDC125, GADL1, KLRD1, TTLL5, TCEANC2, SRGAP2B, DNAJC22, METTL21A, NF1, NUDT6, TNFRSF13C, ZBTB38, RP5-1000K24.2, CATIP, CCDC85C, CDCP1, PARD6B, TANC2, FOXG1, AC008072.1, INO80C, NOPCHAP1, UNC80,
ZNF471, FRK, HELB, ATP9B, ABL2, DNAH2, ZNF530, COL4A3, ADAMTS6, NOTCH4, ZNF451, MPHOSPH9, SULT1B1, ANKRD18B, SLC1A6, MYLK3, PIK3C3, PARP15, KDM5A, DPF3, NUCLEOLINP1, DISC1, KPNA5, PCDHA4, CHD2,
TBC1D8B, TMED5, HLA-V, RP5-1042K10.12, ZNF587, USP6NL, DR1, AAK1, PCDH10, RGR, ZNF175, SYNRG, FBXW10, ODF2L, STRIP2, CYSLTR1, CNOT4, EVI2A, CD160, ERBIN, AKR1B15, RP11-10O17.1, AC000367.1, ATM, MYH7B,
VMP1, MORC4, PDE5A, SLCO1B3, UBA6, FBXL2, MICAL2, TAOK1, U82695.9, CNTNAP3B, TMC3, ACSM3, CHST6, ZSCAN30, DNER, ZBTB25, NLRP3, ATP13A3, CYB5R4, HTN1, SLFNL1, EYA4, GVQW1, C5orf46, EBAG9P1,
DENND4A, PER2, ZNF440, BMAL2, KLHL42, ARL17A, KLHL33, CHORDC1, LRP2BP, WDPCP, SLC43A2, AL023806.1, RP11-153M7.3, ARHGEF28, COL28A1, STARD9, CFAP54, GFOD1, LCOR, TMEM106A, APBB2, EIF4A1P12, RALGAPA1P1, SPRYD4, PAPPA,
ITPRID2, NHLRC2, PUS7L, ZNF460, ERAP2, CEP95, GAPDHP15, ARHGAP11B, MIPOL1, CTD-2014N11.1, RSRC1, SERPINA10, MTHFD2L, UBR1, DPY19L2P2, HAPSTR1, ACSF3, PLAC8, SLC2A3P4, SRGAP1, C15orf40, TACC2, SLFN12L, AC004813.1, SIGLEC22P,
CRX, CACNA1D, ZC3H11D, YWHAEP4, PPARGC1B, FRMD4B, LPIN1, RP11-37O16.8, ZNF250, CFAP69, STARD8, REXO1L1P, ZNF264, HOOK3, TRAPPC3L, NIN, CYCSP6, LST1, RP13-254B10.1, SV2C, CD28, ETF1P2, FCAR, RAD23BP3, ZEB2,
TCF23, IL31RA, MED17, GPATCH2, YOD1, TMEM229A, ARL14EPL, CDH9, ENTPD1, SPTLC3, ORC6, EVI5, FSD1L, LBHD1, RP5-1198O20.5, GCNT3, CYRIA, RP11-603J24.9, ENPP1, NOL9, CDK17, WHAMMP3, RP11-439K3.4, HERC2P5, TMPPE

Transcription factor: MECOM (MDS1 and EVI1 complex locus)
